achondroplasia
Rattus norvegicus, Rat Genome Database disease ontology annotations

An osteochondrodysplasia that is characterized by short stature caused by rhizomelic shortening of the limbs, characteristic facies with frontal bossing and midface hypoplasia, exaggerated lumbar lordosis, limitation of elbow extension, genu varum, and trident hand and that has material basis in heterozygous mutation in the fibroblast growth factor receptor-3 gene (FGFR3) on chromosome 4p16.3. Achondroplasia results in dwarfism due to the abnormal ossification of cartilage in the long bone.

Identifier: DOID:4480
Synonyms: ACH; achondroplasias; achondroplastic physique; chondrodystrophia; osteosclerosis congenita; skeleton-skin-brain syndrome
Parent terms: is a osteochondrodysplasia; is a Dwarfism
Child terms with annotated genes: pseudoachondroplasia (2); achondrogenesis type IA (1); achondrogenesis type IB (1); achondrogenesis type II (1); SADDAN (1); thanatophoric dysplasia (6); Short-Limb Skeletal Dysplasia with Severe Combined Immunodeficiency (1); Achondroplastic Dwarfism (1)
Evidence codes: ISO sequence orthology; ISS sequence or structural similarity

Genes annotated directly (5):
- Cnp (2',3'-cyclic nucleotide 3' phosphodiesterase): ISO from ClinVar PMID:25741868
- Fbn1 (fibrillin 1): ISO from ClinVar PMID:25741868
- Fgfr3 (fibroblast growth factor receptor 3): ISO from CTD; ISO from OMIM; ISO from ClinVar PMID:10; 3 more | severity, ISO PMID:10377013
- Gata4 (GATA binding protein 4): ISO from ClinVar PMID:25741868
- Npr2 (natriuretic peptide receptor 2): ISO PMID:15722353; ISS from MouseDO

Genes annotated directly: ISS from MouseDO (4):
- Acan (aggrecan)
- Pthlh (parathyroid hormone-like hormone)
- Nppc (natriuretic peptide C)
- Spred2 (sprouty-related, EVH1 domain containing 2)

Further genes annotated to more specific terms (10):
- B4galt7 (beta-1,4-galactosyltransferase 7)
- Col1a1 (collagen type I alpha 1 chain)
- Col2a1 (collagen type II alpha 1 chain)
- Comp (cartilage oligomeric matrix protein)
- Dync2h1 (dynein cytoplasmic 2 heavy chain 1)
- Hspg2 (heparan sulfate proteoglycan 2)
- Kif7 (kinesin family member 7)
- Matn3 (matrilin 3)
- Slc26a2 (solute carrier family 26 member 2)
- Trip11 (thyroid hormone receptor interactor 11)
